Organism: Homo sapiens
Source: Harmonizome dataset DISEASES Text-mining Gene-Disease Association Evidence Scores
Set type: disease
Association: gene-disease associations from automated text-mining of biomedical literature
Measurement: association by text-mining

Genes (211):
ACHE PREP HTR1A EIF4G2 CHAT BCHE POMC CA1 LYPLA1 CNR1 S100B PDYN PHLPP1 BDNF SOCS2 SPSB4 GABBR1 IMPACT AVP CREB1 FOS RTP1 SULT2A1 RTN4RL1 NPS
CNOT1 LNPEP NGF DSTN STS LGI1 DRD2 DYNC1LI1 TRH PTK7 GRIN1 CALM1 DBH GAD2 ARC PRSS21 HRH3 RPIA C9orf72 CALM3 CALM2 HTR3A GRM1 CA10 SLC6A4
CNOT2 APOE CYCS CAMK2G MEA1 TMBIM4 DBI LORICRIN THEM5 VPREB1 GRM5 RFX1 SPAG5 EIF2B1 SST MTX2 GABRA4 DCX HTR5A GRIN2B OPRM1 DRD3 GRIA1 NOL3 NQO2
SOD2 CHRM1 MC5R SLC7A11 TAC1 SMUG1 PCBD1 NLE1 HRH1 CHRM3 GDF5 CCK MGP DDN ATP6AP1 NCAM1 CHRNA4 TRPC7 ADAM23 TAS1R1 NCBP1 GPX5 SLC16A7 GPX4 GLUL
DPP6 VIP GPX1 TARDBP MAPT KCNK9 CYTIP ADAM22 RPS6KB2 SLC25A19 PCLAF XPR1 DUSP5 CORT DPP10 ENO2 SPA17 DAD1 NPPB UBQLN2 NPY CAMKK2 PNMA2 HOMER1 WRAP73
VGF CAT GRIN2A AANAT EGR1 DHH INS NTS TH ADAM28 ZP3 SMTNL1 STXBP1 MC3R NR3C1 TACR3 NPSR1 OXT CA14 GFAP GRP ATG4C XPNPEP1 ADCY2 SLC16A4
DPYSL2 DNAH8 MBL2 BLOC1S6 SCN2A HRH2 SLC16A3 EN1 ITPR3 TACR2 IL1B THY1 GSR MRPL49 CAMK2B HRH4 HBD CLDN11 RBFOX3 MRI1 PLA2G1B ACSL1 PVALB LRBA BTNL2
NDUFAB1 ITPR1 IFITM2 APP GRN HTN3 GBE1 PSEN1 NMT1 CRLF1 INA SLC5A8 WIPF2 FOSB IL1R1 PER2 MGAT5 PDE5A HAND2 PGRMC1 LARS1 PPP1R12A CYP2C19 STX1A SELP
ENO1 CA4 F2R KMT2A F9 CARD17P PPIG NOTCH3 GSK3B NOTCH4 TNKS

Gene set: amnestic disorder
A cognitive disorder where the memory is disturbed or lost and involves the loss of memories previously established, loss of the ability to create new memories, or loss of the ability to learn new information. (Human Disease Ontology, DOID_10914)
